# cdc-37

Organism: Caenorhabditis elegans
Source: WormEnrichr library PPI Hubs BioGRID 2018
Set type: interaction partners of the named gene

Genes (13):
ccar-1, C15A11.7, pyc-1, thum-1, K04A8.3, T07D10.3, arrd-14, cdk-9, hsp-90, mbk-2, F01G4.6, bed-1, col-146
